Organism: Homo sapiens
Source: KEA3, STRING.bind library
Content: physical partners from STRING

Interacting proteins (54):
- A1BG-AS1 (A1BG antisense RNA 1)
- AP2A1 (adaptor related protein complex 2 subunit alpha 1)
- AP2A2 (adaptor related protein complex 2 subunit alpha 2)
- AP2B1 (adaptor related protein complex 2 subunit beta 1)
- AP2M1 (adaptor related protein complex 2 subunit mu 1)
- AP2S1 (adaptor related protein complex 2 subunit sigma 1)
- ARHGEF7 (Rho guanine nucleotide exchange factor 7)
- BIRC6 (baculoviral IAP repeat containing 6)
- CASK (calcium/calmodulin dependent serine protein kinase)
- CDC42 (cell division cycle 42)
- CLTA (clathrin light chain A)
- CLTB (clathrin light chain B)
- CLTC (clathrin heavy chain)
- CLTCL1 (clathrin heavy chain like 1)
- DLG5 (discs large MAGUK scaffold protein 5)
- DNM1 (dynamin 1)
- EFNA1 (ephrin A1)
- EFNA2 (ephrin A2)
- EFNA3 (ephrin A3)
- EFNA4 (ephrin A4)
- EFNA5 (ephrin A5)
- EFNB1 (ephrin B1)
- EFNB2 (ephrin B2)
- EFNB3 (ephrin B3)
- EPHA4 (EPH receptor A4)
- EPHA7 (EPH receptor A7)
- EPHB1 (EPH receptor B1)
- EPHB3 (EPH receptor B3)
- FYN (FYN proto-oncogene, Src family tyrosine kinase)
- GIT1 (GIT ArfGAP 1)
- GRAP (GRB2 related adaptor protein)
- GRAP2 (GRB2 related adaptor protein 2)
- GRAPL (GRB2 related adaptor protein like)
- GRB2 (growth factor receptor bound protein 2)
- GRID2IP (Grid2 interacting protein)
- GRIN1 (glutamate ionotropic receptor NMDA type subunit 1)
- IGDCC3 (immunoglobulin superfamily DCC subclass member 3)
- LNX1 (ligand of numb-protein X 1)
- MAGI3 (membrane associated guanylate kinase, WW and PDZ domain containing 3)
- NCK2 (NCK adaptor protein 2)
- NUMB (NUMB endocytic adaptor protein)
- NUMBL (NUMB like endocytic adaptor protein)
- PAK1 (p21 (RAC1) activated kinase 1)
- PAK2 (p21 (RAC1) activated kinase 2)
- PAK3 (p21 (RAC1) activated kinase 3)
- PATJ (PATJ crumbs cell polarity complex component)
- PDZD2 (PDZ domain containing 2)
- RAC1 (Rac family small GTPase 1)
- RAC2 (Rac family small GTPase 2)
- RAC3 (Rac family small GTPase 3)
- SDCBP (syndecan binding protein)
- SGK3 (serum/glucocorticoid regulated kinase family member 3)
- SRC (SRC proto-oncogene, non-receptor tyrosine kinase)
- YES1 (YES proto-oncogene 1, Src family tyrosine kinase)

Kinase: EPHB4 (EPH receptor B4)
